Organism: Gallus gallus
Source: Gene Ontology annotations
Aspect: molecular function
Evidence codes: IBA biological aspect of ancestor; IEA electronic annotation

Genes annotated directly (2):
- IFI30 (IFI30, lysosomal thiol reductase): enables, IBA
- SRXN1 (sulfiredoxin 1): enables, IEA

Further genes annotated to more specific terms (46):
CCS, CHCHD4, CLIC3, COA6, DLD, DNAJC10, ERO1A, ERO1B, GFER, GLRX, GLRX2, GSR, GSTO2, LOC101749201, LOC107049459, LOC425662, MSRA, MSRB1, MSRB3, NXN, P4HB, PCYOX1, PCYOX1L, PDIA2, PDIA3,
PDIA4, PDIA6, QSOX1, QSOX2, SCO2, SELENBP1, SELENOT, SESN2, SQOR, SUMF1, SUOX, TMX3, TMX4, TXN, TXN2, TXNDC12, TXNDC17, TXNDC5, TXNRD1, TXNRD2, TXNRD3

GO term: oxidoreductase activity, acting on a sulfur group of donors
Catalysis of an oxidation-reduction (redox) reaction in which a sulfur-containing group acts as a hydrogen or electron donor and reduces a hydrogen or electron acceptor.
Identifier: GO:0016667
Synonyms: oxidoreductase activity, acting on sulphur group of donors
Parent terms: is a oxidoreductase activity
Child terms with annotated genes: disulfide oxidoreductase activity (33); oxidoreductase activity, acting on a sulfur group of donors, NAD(P) as acceptor (8); oxidoreductase activity, acting on a sulfur group of donors, oxygen as acceptor (12); oxidoreductase activity, acting on a sulfur group of donors, disulfide as acceptor (8); oxidoreductase activity, acting on a sulfur group of donors, quinone or similar compound as acceptor (2); sulfiredoxin activity (2)
